Disease: intellectual developmental disorder, X-linked 114
Species: Homo sapiens
Database: GenCC gene-disease validity submissions
Identifier: MONDO:0975828

Genes (1):
- SRPK3 (SRSF protein kinase 3): limited (x-linked, Ambry Genetics); strong (x-linked, PanelApp Australia) PMID:38429495 PMID:39073169
